Organism: Mus musculus
Source: Alliance of Genome Resources disease annotations
Evidence codes: IEA electronic annotation; TAS traceable author statement

Associated genes (1):
- Ripply2 (ripply transcriptional repressor 2): implicated, TAS (Ripply2<tm1Asas>) PMID:17531978 | implicated via orthology, IEA based on RIPPLY2 (Hsa)

Disease: spondylocostal dysostosis 6
A spondylocostal dysostosis that has material basis in homozygous or compound heterozygous mutation in the RIPPLY2 gene on chromosome 6q14.2.
Identifier: DOID:0112360
Synonyms: RIPPLY2-related condition; SCDO6; spondylocostal dysostosis 6, autosomal recessive
Parent terms: is a Spondylocostal Dysostosis, Autosomal Recessive
